Disease: hydrolethalus syndrome
Species: Mus musculus
Database: Alliance of Genome Resources disease annotations
Description: A syndrome characterized by multiple fetal developmental defects including polydactyly and central nervous system malformations that results from a single amino acid mutation of D211G of the HYLS1 gene which plays a central role in cilia formation.
Identifier: DOID:0050779
Synonyms: Salonen-Herva-Norio syndrome
Parent terms: is a autosomal recessive disease; is a hydrocephalus; is a polydactyly; is a congenital heart disease; is a syndrome; is a Congenital Hand Deformities
Child terms with annotated genes: hydrolethalus syndrome 1 (1); hydrolethalus syndrome 2 (1)
Evidence codes: IEA electronic annotation; TAS traceable author statement

Associated genes (2):
- Hyls1 (HYLS1, centriolar and ciliogenesis associated): implicated via orthology, IEA based on HYLS1 (Hsa), hyls-1 (Cel)
- Kif7 (kinesin family member 7): implicated, TAS (Kif7<b2b2254Clo>)
